Gene set: relatively
Species: Homo sapiens
Database: Harmonizome dataset GeneRIF Biological Term Annotations
Set type: biological term
Association: gene-biological term associations from literature-supported statements describing functions of genes
Measurement: association by literature curation

Genes (511):
HMGA2, SLC15A1, GLUD1, FASLG, NKX2-5, ETV6, CEBPD, USF1, NOL7, GATA4, MGP, CAV3, PTX3, SMAD4, AIMP2, MCM3, PROS1, GIPC1, DISC1, EIF4EBP1, KCNQ1, CLDN1, WLS, ROBO2, CCR5,
SMC2, CCKBR, PRNP, AURKA, SLIT1, LPCAT3, UGT1A1, ALDH1A1, XBP1, CXCR4, DRD2, NGFR, NES, IGF1, OPRM1, MUTYH, CRYBA1, F2R, TP63, LHX4, ABCC1, ACKR3, DVL3, BMP2, HBA1,
PROC, F2RL3, PDPN, CYP1A1, FNDC3B, P2RY12, MDM2, HSPD1, LRRK2, AHSG, SNRNP200, GMNN, BRCA1, SYP, HMBS, BDH2, UBE2I, GJD2, EZH2, CDKN1B, VHL, IL7, MPZ, ENG, SECISBP2,
GSTA4, CA9, JUP, FOXO1, NOS2, PGM1, IL2, CUZD1, PCBD1, RPGR, MBL2, PAX6, POLL, SMTN, ZP1, CYSLTR1, FGB, IGF1R, CASK, SMARCB1, HIF1A, LILRB1, TLR4, BCL3, SERPINA3,
ATXN2, MECP2, HCN4, MC1R, SLC39A1, HASPIN, CST3, SERPINB3, SCN5A, SHMT1, ATXN7, PTPN11, SPI1, MERTK, GFAP, SYNE1, SNX10, MIR148A, MTA1, STX3, RACK1, AMH, PANX1, KEL, CRB1,
UCP1, ACP5, FGFR2, HSF1, GCG, FMR1, MFSD8, MIR1258, CTLA4, MYC, DMD, SS18L1, CARD14, PAX5, CCND3, CCL4, EGFR, IFNL3, SLC31A2, APOC2, VWF, MSH2, TGFBR2, TGFB1, AIPL1,
F8, ERCC3, RBP7, XPA, TLR2, ADCY6, APOB, SCN3B, PTEN, NUP214, FGF23, IL15, PECAM1, HBB, AURKC, MYH7, NPC1, RP1, NKX2-1, HLA-DPB1, PHGDH, PSEN1, FKBP1A, GOLM1, SHOX,
PRPF31, BCL11A, SMAD3, SOD1, DAPK1, ZAP70, CHRNA3, F10, USF2, BMP5, ALOX12, REEP2, CFTR, PLA2G7, NHERF1, ADRB1, CCDC6, ESR2, ITGB2, F7, HFE, RYR1, SRD5A2, TNNT2, CUL4B,
F5, CXCL12, SET, MME, ARID2, RET, FGF21, HCN2, PRL, VIM, FIP1L1, NFKBIA, CYP19A1, CD28, HTR4, MLH1, SPAST, IL1B, NR3C1, GBA2, RHD, CYP2C19, APC, SLC2A1, CHRNA4,
HCAR1, BMP4, BIRC5, MKI67, PTGS2, XCL1, DNMT3A, SLC6A6, HPSE, PGR, TGFBR1, GLA, TBP, TDG, SGK1, HOXB13, CD99, CKM, RETN, CNR1, INS, ARFGEF2, GSTM1, ACHE, TNS4,
RPL11, SERPINE1, PCDH19, ABCG2, KCNH2, ABCB6, BRAF, HMOX1, GLI1, GRM1, BDNF, PPARG, TERT, FLT3, TPM2, SLC16A2, BCL2, CDT1, BAG3, BEST1, PRPH2, APOE, APOC3, VEGFB, IL1RN,
FUS, DES, AR, PIGA, HRAS, SNCA, DCK, BRCA2, QTMAN, HLA-G, GCK, REG4, PTGS1, GLUD2, MET, LPA, MITF, NCAM1, STAT1, TIMP1, APOA1, GH1, UMOD, PRKN, APOBEC3G,
FCGR2A, APP, RB1, CD209, CDKN2A, TSHR, SS18, NTRK1, BACE1, AK1, SOX10, MTHFR, EML4, ESR1, ZFP57, SLC40A1, ECT2, ERG, FBN1, FANCF, CXCL16, TLR7, ALK, CYP2D6, NPSR1,
BCL10, IL6, CCND1, CCL3, ERBB2, AVPR1A, VDR, PIK3CA, LDLR, GDPD5, UROD, NR5A1, GHRL, CHRM3, SAA1, FSCN2, MMP9, NPPB, SLC6A4, FOXO4, HSPA1A, CDH1, PCARE, IRS1, AGTR1,
CRP, HBE1, TP53, MC4R, TGM4, VEGFA, HGF, MAP2K2, CHRNA7, BAX, COL9A2, SOX9, CCR2, TPH2, NPHS2, DNM1L, ATM, CBL, PTPRC, PLA2G4A, GRB2, PSEN2, KIT, SLC19A3, TCF7,
TNFSF10, DPF3, BMP3, SLC10A4, ABCC8, CTRC, SLC22A4, SCNN1G, KRAS, CTNS, TCF4, NFKBIL1, PTCH1, IL12B, NF2, CALM1, AGR2, SLIT2, BBS1, PDGFRA, ERCC2, GAMT, POR, GIP, KLF5,
JAK2, CHRNB2, CTNNB1, TNFRSF1A, CDX2, EIF4G1, PTMA, ROBO1, DNMT1, CAPN10, CBS, STK11, TNF, LHCGR, KCNJ2, CES1, HTR1A, CHUK, UTS2, FGFR4, ZNF804A, AIP, UTS2R, CEP250, HAVCR1,
SETD5, GLI2, PEX16, IGH, MIR137, LGALS1, TSPAN12, ADCY5, SFTPB, C9orf72, APOBEC3C, PARP1, EIF5A, GRN, SERPINA1, NCOA4, TPD52, AOC3, GBA1, CCL5, CYP2B6, NFKB1, SPP1, HDAC3, NTRK2,
CYP3A4, NPM1, SQSTM1, FOXL2, CCL2, ATP1A1, PINK1, MAP2K1, SALL4, EPAS1, FXYD3, ABCB1, KRT7, KIR2DS4, HSPA9, PROM1, HSD11B1, GPT, GAP43, FLOT1, SDHA, MAPT, FGG, SMO, KITLG,
CASP8, IAPP, AS3MT, TARDBP, AQP8, MUC2, LAMP2, MAPK1, FYN, EYS, NRAS, MYH1, SLC6A8, GJB2, ZP3, LAPTM4B, TTR, RPE65, AURKB, AMACR, PHACTR3, SMC4, TXN, LGALS3, ATP6V1H,
GHRHR, ID1, ABCA4, CHGA, MEFV, ZP2, CREBBP, NR0B1, ERCC1, RELA, COMT
